# PMC2927952__F3

Organism: Homo sapiens
Source: Harmonizome dataset PFOCR Pathway Figure Associations 2024
Set type: pathway
Association: protein-pathway associations extracted from figures in published literature
Measurement: association by literature curation

Insulin signaling pathway from PathVisio (Pathway Figure Optical Character Recognition, )

Genes (16):
- ACACA (acetyl-CoA carboxylase alpha)
- ACACB (acetyl-CoA carboxylase beta)
- AKT1 (AKT serine/threonine kinase 1)
- FASN (fatty acid synthase)
- FBP1 (fructose-bisphosphatase 1)
- INS (insulin)
- INSR (insulin receptor)
- IRS1 (insulin receptor substrate 1)
- PCK2 (phosphoenolpyruvate carboxykinase 2, mitochondrial)
- PFKP (phosphofructokinase, platelet)
- PRKAA1 (protein kinase AMP-activated catalytic subunit alpha 1)
- PRKAA2 (protein kinase AMP-activated catalytic subunit alpha 2)
- PRKAG1 (protein kinase AMP-activated non-catalytic subunit gamma 1)
- PRKCI (protein kinase C iota)
- PRKCZ (protein kinase C zeta)
- SREBF1 (sterol regulatory element binding transcription factor 1)

Study: PMC2927952
Link: https://pfocr.wikipathways.org/figures/PMC2927952__F3.html
